cataract 44
Homo sapiens, Rat Genome Database disease ontology annotations

A cataract that has material basis in homozygous mutation in the LSS gene on chromosome 21q22.

Identifier: DOID:0110267
Synonyms: congenital cataract-44; CTRCT44; total early-onset cataract
Parent terms: is a autosomal recessive disease; is a cataract
Evidence codes: IAGP association of genotype and phenotype

Genes annotated directly (1):
- LSS (lanosterol synthase): IAGP from ClinVar; IAGP from OMIM; IAGP from ClinVar PMID:17576681; 2 more
